Compounds and their targets, Probes & Drugs
Organism: Homo sapiens

MK-2118: STING1 (biochemical pActivity 5.48; cellular pActivity 5.56)
STING Agonist 12L: STING1 (biochemical pActivity 5.96; cellular pActivity 6.42)
cGAMP: STING1 (biochemical pActivity 5.98; cellular pActivity 4.93)
CAY10748: STING1 (biochemical pActivity 6.48)
CL656: STING1 (biochemical pActivity 6.4; cellular pActivity 6.16)
PD200527: STING1 (biochemical pActivity 7.16; cellular pActivity 4.26)
STING ligand-1: STING1 (biochemical pActivity 7.17; cellular pActivity 4.96)
c-di-AMP: STING1 (biochemical pActivity 7.29; cellular pActivity 6.58)
E-7766: STING1 (biochemical pActivity 7.4; cellular pActivity 5.79)
PD215318: STING1 (cellular pActivity 5.04)
G10: STING1 (cellular pActivity 5.3)
UNC8910: STING1 (cellular pActivity 5.34)
UNC8957: STING1 (cellular pActivity 5.48)
STING PROTAC SP23: STING1 (cellular pActivity 5.49)
UNC8885: STING1 (cellular pActivity 5.52)
UNC8958: STING1 (cellular pActivity 5.59)
STING agonist-46: STING1 (cellular pActivity 5.59)
UNC8972: STING1 (cellular pActivity 5.61)
IACS-8803: STING1 (cellular pActivity 5.8)
STING-IN-2: STING1 (cellular pActivity 5.85)
UNC8899: STING1 (cellular pActivity 5.96)
UNC8900: STING1 (cellular pActivity 6.03)
UNC9036: STING1 (cellular pActivity 6.64)
STING-IN-15: STING1 (cellular pActivity 6.94)
STING Agonist D61: STING1 (cellular pActivity 7.28)
STING-IN-11: STING1 (cellular pActivity 7.47)
STING-IN-7: STING1 (cellular pActivity 7.94)
STING agonist-20: STING1 (cellular pActivity 8.15)
STING agonist-18: STING1 (cellular pActivity 8.4)
PD128061: STING1 (cellular pActivity 9.0)
SN-011: STING1 (inhibitor; biochemical pActivity 8.39; cellular pActivity 6.3)
H-151: STING1 (inhibitor; cellular pActivity 6.63)
CKJB71: STK17A (cellular pActivity 4.7)
compound 7 [PMID: 34333981]: STK17A (inhibitor; biochemical pActivity 6.9; cellular pActivity 6.9); TBK1 (cellular pActivity 6.49); MARK4 (cellular pActivity 5.45)
UNC-AP-301 (SGC-STK17B-1N): STK17B (biochemical pActivity 5.68); STK17A (biochemical pActivity 5.01); HIPK4 (biochemical pActivity 6.54)
OSM-S-644: STK17B (biochemical pActivity 6.55; cellular pActivity 6.3)
OSM-S-647: STK17B (biochemical pActivity 7.08; cellular pActivity 5.54)
OSM-S-646: STK17B (biochemical pActivity 7.2; cellular pActivity 6.19)
OSM-S-642: STK17B (biochemical pActivity 7.43)
OSM-S-645: STK17B (biochemical pActivity 7.46)
